Relations of Homo sapiens MYO1F in MSigDB transcription factor motif sets, through Pathway Commons

MYO1F has its expression controlled by REPIN1.